Organism: Homo sapiens
Source: Enrichr library Enrichr Users Contributed Lists 2020
Set type: gene lists contributed by users
Resource: https://maayanlab.cloud/Enrichr

Genes (123):
AARD, ADAMTS1, ANXA2, ANXA2P2, APBA2, ARHGDIB, ASPN, B2M, BHLHE40, BICC1, BTG2, C1QTNF3, CAPN6, CCDC80, CCL7, CCNL1, CD9, CDH11, CDKN1A, CDO1, CEBPB, COL8A1, COQ10B, CPXM2, CSRNP1,
CXCL1, CXCL14, CXCL2, CXCL3, CYTH3, DCN, DDX3Y, DLK1, DPYSL3, DUSP1, EGR2, ELN, ERRFI1, F2R, FBLN1, FBN2, FMOD, FN1, FOS, FXYD6, FXYD6P3, GADD45B, GADD45G, GAS2, GNAS,
HTRA1, ID1, ID2, ID3, IER3, IER5, IGFBP2, IGFBP3, IGFBP4, IGFBP7, IL6, ITGBL1, JUNB, KCNE4, KLF4, KLF9, KRT17, LITAF, LOX, LOXL1, MAFF, MFAP2, MFAP4, MGP, MMP2,
MYL12A, MYL12B, NKD2, NPR3, NR4A2, OGN, PAM, PANTR1, PAX1, PCOLCE, PDGFC, PDGFRL, PDLIM2, PDPN, PLAGL1, PLEKHF1, PLK2, PPP1R15A, PRELP, PROS1, RASL11B, RBP1, RNASE4, S100A10, S100A11,
SERPINF1, SERPING1, SFRP1, SFRP2, SH3BGRL, SLC1A3, SLIT2, SMOC2, SOCS3, SVEP1, TAC1, THBS1, TIMP2, TIMP3, TMEM59, TNFAIP6, TNFRSF12A, TNFRSF19, TPBG, UBB, UGCG, VMP1, ZFP36

Set: Genes are up-regulated in the corneal stroma
